# 2,4-dienoyl-CoA reductase (NADPH) activity

Organism: Rattus norvegicus
Source: Gene Ontology annotations
Aspect: molecular function
Evidence codes: IBA biological aspect of ancestor; IDA direct assay; IEA electronic annotation; ISO sequence orthology; ISS sequence or structural similarity; TAS traceable author statement

Catalysis of the reactions: a 4,5-saturated-(2E)-enoyl-CoA + NADP+ = a (2E,4E)-dienoyl-CoA + H+ + NADPH, and a (2E,4Z)-dienoyl-CoA + H+ + NADPH = a 4,5-saturated-(2E)-enoyl-CoA + NADP+.

Genes annotated directly (2):
- Decr1 (2,4-dienoyl-CoA reductase 1): enables, TAS PMID:2383590; ISS; IBA; ISO
- Decr2 (2,4-dienoyl-CoA reductase 2): enables, IDA PMID:10333503; IDA PMID:11669066; IEA; IBA; 1 more

Shown not to apply (1):
- Pecr (peroxisomal trans-2-enoyl-CoA reductase): enables, ISO

Identifier: GO:0008670
Parent terms: is a oxidoreductase activity, acting on the CH-CH group of donors, NAD or NADP as acceptor
